# presynapse

Organism: Homo sapiens
Source: Harmonizome dataset SynGO Synaptic Gene Annotations
Set type: biological term
Association: gene-biological terms associations from curated gene annotations
Measurement: association by literature curation

Genes (182):
AAK1, ADD1, ADD2, AMPH, AP1G1, AP1S1, AP3B2, AP3D1, APBA2, APBB1, APPL1, ARF6, ARFGEF2, ARPC2, ATG9A, BACE1, BIN1, CACNB1, CACNB4, CADPS, CADPS2, CALY, CAPN1, CASK, CASKIN1,
CD2AP, CD44, CD47, CDK5R1, CDK5R2, CNRIP1, CNTN6, CPEB2, CPLX1, CPLX2, CRMP1, DAAM1, DBNL, DCX, DDN, DGKQ, DISC1, DNM3, DOCK1, DPYSL2, DSTN, DVL1, EHD1, EPB41L1, EPHA3,
EPS15L1, EXOC7, FAAH, FBXO45, FLOT1, GAD1, GAD2, GAP43, GIPC1, GIT1, GIT2, GNA11, GNAI2, GNAL, GNAQ, GNAS, GNB5, GPM6A, GRB2, GRK2, GRK3, HIP1, HSPA8, ITGA2, KALRN,
KCNJ6, KIF1B, KIF21A, KIF2C, LINGO1, LRFN2, MAGI1, MAP1LC3B, MGLL, MRTFA, MRTFB, NAPA, NECAB2, NECAP1, NOS1AP, NPTX2, NPY2R, NPY5R, NTRK2, OPHN1, PDLIM5, PFN1, PFN2, PPFIA4, PPFIBP2,
PPP1CA, PPP1CC, PPP1R9A, PRAF2, PRKACA, PRKN, PRNP, PRSS12, PRSS8, PRUNE2, PTK2B, PTN, PTPRN2, RAB1A, RAB33B, RAB6A, RAB6B, RAB8B, RABAC1, RAPGEF4, RGS4, RGS7, RGS7BP, RMDN3, RNF138,
RNF216, RNF34, ROGDI, RPS27, RTN3, RTN4R, S1PR1, S1PR2, S1PR3, S1PR4, S1PR5, SCRN1, SDCBP, SEMA7A, SEPTIN2, SEPTIN3, SEPTIN4, SEPTIN5, SEPTIN6, SEPTIN8, SEPTIN9, SGIP1, SH3GL1, SHH, SHROOM4,
SIPA1L2, SLC24A2, SLC29A1, SLC2A4, SLC9A6, SNAPIN, SNX9, SPHK1, SPTBN2, SRCIN1, SRPK2, STON2, STX3, STXBP5, SUMO2, SYNJ1, SYNJ2, SYT10, THY1, TLN2, TNIK, TRPC5, UBE2M, UNC13B, UNC13C,
VAMP1, VPS16, VPS18, VPS35, VPS52, YWHAG, YWHAH
